# butyl 1,3-benzoxazol-2-ylsulfanylformate

Organism: Homo sapiens
Source: DSigDB
Evidence: ChEMBL activity

Targets (2):
- EHMT2 (euchromatic histone lysine methyltransferase 2): Potency 25118.9 nM
- F2 (coagulation factor II, thrombin): IC50 3107.12 nM
